Organism: Caenorhabditis elegans
Source: WormBase phenotype annotations

Genes whose perturbation gives this phenotype (7):
- par-5 (14-3-3 domain-containing protein;14-3-3-like protein 1): (RNAi) WBPaper00041129
- F25H2.4 (MPN domain-containing protein): (RNAi) WBPaper00041129
- F49C12.12 (DUF1648 domain-containing protein;Ribonuclease kappa): (RNAi) WBPaper00041129
- ifo-1 (Intermediate Filament Organize): (RNAi) WBPaper00041129
- M117.3 (14-3-3 domain-containing protein): (RNAi) WBPaper00041129
- lpin-1 (LNS2/PITP domain-containing protein): (RNAi) WBPaper00041129
- hpo-34 (Protein kinase domain-containing protein;ZM domain-containing protein): (RNAi) WBPaper00041129

Phenotype: golgi apparatus localization variant
Any variation in the subcellular localization of membrane bound organelles, known as the Golgi apparatus, that traffic material from the endoplasmic reticulum or various endosomes, and process proteins for secretion, compared to control.
Identifier: WBPhenotype:0002102
Parent terms: is a cell component localization variant
